Pathway: RNA polymerase II transcribes snRNA genes
Species: Rattus norvegicus
Database: Reactome, Enrichment Map gene sets
Identifier: 10186681
Note: members projected from human orthologs

Genes (71):
AC109542.1, Ccnk, Ccnt1, Ccnt2, Cdk7, Cdk9, Ell, Ell2, Ell3, Gtf2a1, Gtf2a2, Gtf2b, Gtf2e1, Gtf2e2, Gtf2f1, Gtf2f2, Ice1, Ice2, Ints1, Ints10, Ints11, Ints12, Ints13, Ints14, Ints2,
Ints3, Ints4, Ints5, Ints6, Ints7, Ints8, Ints9, LOC120098305, Nabp1, Nabp2, Ncbp1, Ncbp2, Pcf11, Phax, Polr2a, Polr2b, Polr2c, Polr2d, Polr2e, Polr2f, Polr2g, Polr2i, Polr2j, Pou2f1, Pou2f2,
Rpap2, Rprd1a, Rprd1b, Rprd2, Snapc1, Snapc2, Snapc3, Snapc4, Sp1, Srrt, Ssu72, Supt4h1, Supt5h, Taf11, Taf13, Taf5, Taf6, Taf8l1, Taf9, Tbp, Zc3h8
